SMAD7 (SMAD family member 7)
Homo sapiens, RegNetwork

Targets (62):
CDKN2B, HMOX1, ZBTB11, MAP2K3, MAP3K7, DVL1, SOX13, MAP2K6, KRT14, BMPR1B, TGFB1, TAB1, ZBTB44, MYC, CDKN1A, STAMBP, HAT1, AXIN1, ACVR1B, SMURF2, STAMBPL1, ZNF107, SOX5, PIAS4, RNMT,
MET, PARD3, KDM2A, WWP1, TGFBR1, AKT1, TTF2, STRAP, LEF1, CTNNB1, IFNG, CDK1, YAP1, SMAD3, ERBIN, ASH1L, HEYL, TNF, SMAD2, TTF1, SMAD1, RNF111, PIAS1, EP300, XRCC6,
SMAD6, MAPK14, SMAD9, SASH3, SMAD5, MBD1, CXXC5, SOX7, SMAD7, MYOD1, SMURF1, TGFBR2
